# AADN04002440.1

Organism: Gallus gallus
Source: miEAA, miRBase Chromosomes precursor

microRNAs (1):
- gga-mir-12222
